BL1915 (SLK)
Homo sapiens, Harmonizome dataset NURSA Protein Complexes

Set type: protein complex
Association: protein-protein complex associations by identification of protein in complex recovered using IP-MS
Measurement: protein complex by immuno-precipitation followed by mass spectrometry

Genes (52):
HSPA8 SEC31A PHLDB1 HSP90AA1 TUBB HSPD1 RFC2 TUBB6 SPACA7 C4B PRDX2 CCDC25 EXOC8 RPL11 HSPA1B HSP90AB1 ZC3H18 ACTB HSPA2 ACTG2 HSPA6 KIRREL2 EEF1A2 HSPA1A EEF1G
DCD LOC100129520 DDB1 EXOSC10 HSPA1L TUBB4B HNRNPK MINDY3 TUBA3E BORCS6 ACTC1 PCMT1 DSG1 RUVBL2 TARDBP TOP2A LYZ TUBB2A TUBA1C HSPA5 SLK MVP GAPDH VWF EEF1A1
NSUN4 PARP4
